LINC02400
Homo sapiens, Enrichr library lncHUB lncRNA Co-Expression

Set type: genes whose expression correlates most with the named gene across public RNA-seq samples
Resource: https://amp.pharm.mssm.edu/lnchub/

Genes (100):
S100Z, MRTFA, FAM9C, TAS2R9, GAB3, PAMR1, FLT3, CD69, TEC, ANGPTL2, OR56B1, HTRA3, OR2AK2, BDKRB1, FOLR2, CD209, EMILIN2, RUNX1, FLI1, GAPT, NCKAP1L, EBF1, OR2L2, FFAR3, HSF5,
S1PR2, PRRG3, TWIST2, BMP1, DBN1, OR2L5, STARD9, KMT2A, VASH2, IRGM, DOCK8, TAS2R10, MYO9B, MROH2B, GPR42, ITGA4, CLEC3B, PSG2, OR2L3, HIC1, SDK1, OR52H1, FABP3, CALHM2, PIK3R6,
FAM186B, HEMGN, ADGRD1, F13A1, FMNL1, RADIL, CD160, COL5A3, SCARA5, PI16, GRK5, TNXB, ADAMTS5, OGT, PALM, MFAP5, LINC03041, TNRC6B, TCEANC2, FSTL1, VGLL2, SNX6, PTGIS, BABAM2, CCDC62,
KMT2D, CYTH4, FGF16, DIRC1, LRRC37A, CCDC200, RNF24, CNTRL, EBF2, FBN1, PSG11, WNT2, CARD8, HSPA12B, PPP2R3C, CD34, MXRA5, ABCA9, HTR1F, SMG6, CIITA, CD248, CFD, INPP5D, MEDAG
